Compound: PD182286
Species: Homo sapiens
Database: Probes & Drugs

Targets (16):
- GABRG2 (gamma-aminobutyric acid type A receptor subunit gamma2): biochemical pActivity 7.44
- GABRP (gamma-aminobutyric acid type A receptor subunit pi): biochemical pActivity 7.44
- GABRA2 (gamma-aminobutyric acid type A receptor subunit alpha2): biochemical pActivity 7.44
- GABRA6 (gamma-aminobutyric acid type A receptor subunit alpha6): biochemical pActivity 7.44
- GABRG1 (gamma-aminobutyric acid type A receptor subunit gamma1): biochemical pActivity 7.44
- GABRE (gamma-aminobutyric acid type A receptor subunit epsilon): biochemical pActivity 7.44
- GABRA3 (gamma-aminobutyric acid type A receptor subunit alpha3): biochemical pActivity 7.44
- GABRQ (gamma-aminobutyric acid type A receptor subunit theta): biochemical pActivity 7.44
- GABRA4 (gamma-aminobutyric acid type A receptor subunit alpha4): biochemical pActivity 7.44
- GABRA5 (gamma-aminobutyric acid type A receptor subunit alpha5): biochemical pActivity 7.44
- GABRG3 (gamma-aminobutyric acid type A receptor subunit gamma3): biochemical pActivity 7.44
- GABRD (gamma-aminobutyric acid type A receptor subunit delta): biochemical pActivity 7.44
- GABRB3 (gamma-aminobutyric acid type A receptor subunit beta3): biochemical pActivity 7.44
- GABRB2 (gamma-aminobutyric acid type A receptor subunit beta2): biochemical pActivity 7.44
- GABRB1 (gamma-aminobutyric acid type A receptor subunit beta1): biochemical pActivity 7.44
- GABRA1 (gamma-aminobutyric acid type A receptor subunit alpha1): biochemical pActivity 7.44
